Organism: Caenorhabditis elegans
Source: WormBase phenotype annotations

Genes whose perturbation gives this phenotype (1):
- cyp-31A2 (CYtochrome P450 family): (RNAi) WBPaper00005599

Phenotype: aster AB resembles P1 aster early emb
The morphology of the AB aster resembles that of the P1 aster in the inviable one- to four-cell embryo.
Identifier: WBPhenotype:0001112
Parent terms: is a aster AB defective early emb
